Cell type: Pancreatic endoderm cell, Embryonic stem cell
Species: Homo sapiens
Database: CellMarker 2.0
Cell Ontology: CL:0000223
Papers: Cell-surface markers for the isolation of pancreatic cell types derived from human embryonic stem cells. Nature biotechnology 2011 (PMID 21804561)
Tissue: Embryonic stem cell
Condition: normal

Marker genes (1):
- F3 (coagulation factor III, tissue factor): reported as CD142; experiment (PMID 21804561)
